Talotrexin
Homo sapiens, DSigDB

Evidence: ChEMBL activity

Targets (1):
- SLC19A1 (solute carrier family 19 member 1)
